CDK14 (cyclin dependent kinase 14)
Homo sapiens, KEA3, prePPI library

Content: binding partners predicted by PrePPI

Interacting proteins (446):
AAK1, ABL1, ABL2, ACAP2, ACVR1, ACVR1B, ACVR1C, AKT1, ALK, AMHR2, ANAPC4, ANAPC5, ANKRD13C, ANKRD37, ANKRD65, APC, APC2, APCDD1, APP, ARHGAP23, ATM, AURKA, AURKC, AXIN1, AXIN2,
BARX1, BCAR1, BCL2, BIRC5, BLK, BMPR1B, BMPR2, BMX, BRAF, BRCA1, BRSK2, BTRC, BUB1, CABLES2, CACNA2D1, CAMK1, CAMK1D, CAMK1G, CAMK2A, CAMK2B, CAMK2D, CAMK2G, CAMK4, CAMKK1, CAMKK2,
CAMKV, CASK, CAV1, CBY1, CCNA1, CCNA2, CCNB1, CCNB3, CCND1, CCND2, CCND3, CCNE1, CCNG1, CCNG2, CCNT1, CCNY, CD2AP, CDC14A, CDC42BPA, CDC42BPB, CDC42BPG, CDK1, CDK10, CDK13, CDK14,
CDK15, CDK17, CDK18, CDK2, CDK20, CDK4, CDK5, CDK6, CDK7, CDK8, CDK9, CDKL1, CDKL2, CDKL3, CDKL5, CDKN1A, CDKN1B, CDKN2A, CDKN2B, CDKN2C, CDKN2D, CENPF, CHEK1, CHUK, CILK1,
CIT, CLK2, CLK3, CLK4, COBL, CPAP, CREBBP, CSNK1A1, CSNK1A1L, CSNK1D, CSNK1E, CSNK1G1, CSNK1G2, CSNK1G3, CSNK2A1, CSNK2A2, CSNK2B, CTNNB1, CTNND1, CUL1, CUL2, CUL3, CUL4A, CYLD, DAPK1,
DAPK2, DAPK3, DCLK1, DCLK2, DDR1, DDR2, DDX5, DISC1, DKK1, DKK2, DKK3, DMPK, DNM2, DRAXIN, DSTYK, DVL3, DYRK1A, DYRK1B, DYRK4, EGFR, ELL3, EMD, EML4, EP300, EPHA1,
EPHA10, EPHA3, ERBB3, ERN2, FBXW11, FBXW4, FGFR2, FGFR4, FNDC1, FRK, FYN, FZR1, GADD45A, GLI3, GNAI2, GNAO1, GNAS, GNB1, GNB4, GNB5, GRB10, GRB2, GRK1, GRK2, GRK3,
GRK5, GSK3A, GSK3B, GUCY2C, HCK, HMGXB4, HSP90AA1, HSP90AB1, IGF1R, IKBKB, ILK, INSR, INVS, IRAK1, IRAK4, JAK1, JAK2, JAK3, JUP, KALRN, KATNB1, KHDRBS1, KIT, KSR1, KSR2,
LATS1, LATS2, LEF1, LIG4, LIMK1, LIMK2, LMTK1, LRP1, LRP5, LTK, LYN, MAK, MAP2K1, MAP2K3, MAP2K4, MAP2K6, MAP2K7, MAP3K1, MAP3K10, MAP3K11, MAP3K12, MAP3K14, MAP3K2, MAP3K20, MAP3K21,
MAP3K3, MAP3K4, MAP3K5, MAP3K7, MAP3K8, MAP4K1, MAP4K2, MAP4K3, MAP4K4, MAP4K5, MAPK1, MAPK10, MAPK12, MAPK14, MAPK15, MAPK3, MAPK4, MAPK6, MAPK8, MAPK8IP3, MAPKAPK2, MAPKAPK5, MAPRE1, MAPRE3, MARK2,
MARK4, MAST1, MAST2, MAST3, MAST4, MASTL, MATK, MCC, MDM2, MELK, MESP1, MSN, MYLK, MYLK2, NEDD1, NEK1, NEK10, NEK3, NEK4, NEK6, NEK9, NHERF1, NKX2-5, NLK, NOTCH1,
NPR1, NRBP1, NUAK1, NUP43, OXSR1, PAFAH1B1, PAK1, PAK2, PAK3, PAK4, PAK6, PCNT, PDCD6IP, PDGFRA, PDGFRB, PDPK1, PHIP, PHKG1, PHKG2, PIM1, PKIA, PKMYT1, PKN1, PKN2, PKN3,
PLK1, PLK2, PLS3, PNCK, PPFIA2, PPM1A, PPM1D, PPP1R12A, PPP2R1A, PPP3CA, PRKAA1, PRKACA, PRKACB, PRKACG, PRKAR1A, PRKAR1B, PRKAR2A, PRKAR2B, PRKCA, PRKCB, PRKCD, PRKCE, PRKCG, PRKCI, PRKCQ,
PRKCZ, PRKD1, PRKD2, PRKG1, PROP1, PSKH1, PSKH2, PSMD1, PSMD4, PTEN, PTK2B, PYGO2, RAD21, RAD23B, RASA1, RB1, RBM14, RND2, ROCK1, ROCK2, ROR1, ROR2, RPS6, RPS6KA2, RPS6KA3,
RPS6KA4, RPS6KA5, RPS6KB1, RPS6KC1, RYK, SCYL2, SEPTIN8, SFN, SFRP1, SFRP2, SGK2, SGK3, SIAH2, SIK1, SIK2, SIK3, SIN3A, SLK, SMAD3, SMARCA4, SMURF1, SOX2, SOX4, SOX7, SPEG,
SPTBN1, SRC, SRPK1, SRPK2, STAT1, STK11, STK17A, STK17B, STK24, STK25, STK3, STK32B, STK32C, STK38, STK38L, STK39, STK4, TAF1, TAF2, TAOK1, TAOK3, TBCK, TBL1X, TBL1XR1, TCF3,
TCF7L1, TCF7L2, TEC, TERF1, TESK1, TEX14, TGFBR1, TLE1, TLK1, TLK2, TNIK, TNK2, TNKS, TNNI3K, TOP1, TPD52L1, TRIB1, TRIB3, TRIO, TSC2, TSSK3, TSSK6, TTBK1, TTBK2, ULK2,
USH1C, UST, VRK3, WDR33, WDR7, WNK3, WNT11, WNT2B, WNT4, WNT5A, WNT5B, WNT7A, WWOX, YWHAB, YWHAE, YWHAG, YWHAH, YWHAQ, YWHAZ, ZEB2, ZRANB1
